Set: nuclear retention of pre-mRNA at the site of transcription (GO:0071033)
Species: Saccharomyces cerevisiae
Database: YeastEnrichr library GO Biological Process 2018
Set type: genes annotated to a Gene Ontology biological process

Genes (11):
- LRP1 (Lrp1p)
- MLP1 (Mlp1p)
- MTR4 (ATP-dependent RNA helicase MTR4)
- PRP18 (mRNA splicing protein PRP18)
- RRP4 (exosome non-catalytic core subunit RRP4)
- RRP40 (exosome non-catalytic core subunit RRP40)
- RRP6 (exosome nuclease subunit RRP6)
- SAC3 (Sac3p)
- SUS1 (Sus1p)
- THP1 (Thp1p)
- YJR084W (uncharacterized protein)
